abnormal motile cilium physiology
Mus musculus (genes given as human orthologs), Harmonizome dataset MPO Gene-Phenotype Associations

any structural anomaly of a cilium which has a variable arrangement of axonemal microtubules, contains molecular motors, and beats with a characteristic whip-like pattern that promotes cell motility or transport of fluids and other cells across a cell surface; motile cilia are typically found in multiple copies on epithelial cells that line the lumenal ducts of various tissues and may also function as sensory organelles (Mammalian Phenotype Ontology, MP_0013209)

Link: http://www.informatics.jax.org/searches/Phat.cgi?id=MP:0013209
Set type: phenotype
Association: gene-phenotype associations from phenotyping studies of knockout mice
Measurement: association by various assays depending on phenotype

Genes (23):
- AK7 (adenylate kinase 7)
- ARL6 (ARF like GTPase 6)
- CCDC39 (coiled-coil domain 39 molecular ruler complex subunit)
- CIROZ (ciliated left-right organizer protein containing ZP-N domains)
- CNBD2 (cyclic nucleotide binding domain containing 2)
- DAW1 (dynein assembly factor with WD repeats 1)
- DNAAF2 (dynein axonemal assembly factor 2)
- DNAAF3 (dynein axonemal assembly factor 3)
- DNAAF4 (dynein axonemal assembly factor 4)
- DNAH11 (dynein axonemal heavy chain 11)
- DNAH5 (dynein axonemal heavy chain 5)
- DNAI1 (dynein axonemal intermediate chain 1)
- EFHC1 (EF-hand domain containing 1)
- HYDIN (HYDIN axonemal central pair apparatus protein)
- IFT38 (intraflagellar transport 38)
- NME7 (NME/NM23 family member 7)
- ODAD2 (outer dynein arm docking complex subunit 2)
- ODAD3 (outer dynein arm docking complex subunit 3)
- PCSK5 (proprotein convertase subtilisin/kexin type 5)
- ROPN1L (rhophilin associated tail protein 1 like)
- SPEF2 (sperm flagellar and cilia associated 2)
- TEKT2 (tektin 2)
- TTLL1 (TTL family tubulin polyglutamylase complex subunit L1)
